Organism: Homo sapiens
Source: Enrichr library Rummagene transcription factors
Set type: gene sets mined from supplementary tables of open-access papers
Resource: https://rummagene.com/

Genes (14):
CKB SFN HSP90AB3P PTTG2 E2F1 CHEK1 HMMR FEN1 ID1 PTTG1 CKS2 HSP90AB1 AURKA PTTG3P

Gene list: PMC6186085-12967 2018 1650 MOESM10 ESM.docx-0-TP53 WT T Patients TP53
Study: PMC6186085
